hypercalcemia
Caenorhabditis elegans, Alliance of Genome Resources disease annotations

Abnormally high level of calcium in the blood.

Identifier: DOID:12678
Synonyms: hypercalcemia disease; hypercalcemias; Milk Alkali Syndrome
Parent terms: is a calcium metabolism disease; is a Water-Electrolyte Imbalance
Child terms with annotated genes: familial hypocalciuric hypercalcemia (2); SHORT syndrome (1); Infantile Hypercalcemia (2)
Evidence codes: IEA electronic annotation

Associated genes (2):
- C53A5.17 (tRNA (guanine(37)-N(1))-methyltransferase): implicated via orthology, IEA based on TRM5 (Sce)
- pdfr-1 (Calcitonin receptor-like protein 1): implicated via orthology, IEA based on Pth1r (Rno)

Further genes annotated to more specific terms (5):
- aap-1 (SH2 domain-containing protein)
- aps-2 (AP complex subunit sigma)
- cyp-44A1 (putative cytochrome P450 CYP44)
- egl-30 (Guanine nucleotide-binding protein subunit alpha)
- ZK563.2 (Sodium-dependent phosphate transport protein 2B)
